Disease: nemaline myopathy
Species: Xenopus laevis
Database: Alliance of Genome Resources disease annotations
Description: A congenital myopathy characterized by generally non-progressive muscle weakness of varying severity and problems with the tone and contraction of skeletal muscles. The muscle cells contain abnormal clumps of threadlike material called nemaline bodies.
Identifier: DOID:3191
Synonyms: nemaline body disease; nemaline myopathies; nemaline rod disease; nemaline rod myopathy; Rod Body Disease; Rod-Body Myopathies
Parent terms: is a congenital myopathy
Child terms with annotated genes: Klippel-Feil syndrome 4 (1); nemaline myopathy 3 (2); nemaline myopathy 2 (2); nemaline myopathy 9 (2); nemaline myopathy 8 (2); nemaline myopathy 10 (2); nemaline myopathy 11 (2); nemaline myopathy 7 (2); nemaline myopathy 6 (2); nemaline myopathy 5 (2)
Evidence codes: IEA electronic annotation

Associated genes (4):
- ankrd1.L (ankyrin repeat domain 1 (cardiac muscle) L homeolog): implicated via orthology, IEA based on ANKRD1 (Hsa)
- ankrd1.S (ankyrin repeat domain 1 (cardiac muscle) S homeolog): implicated via orthology, IEA based on ANKRD1 (Hsa)
- tpm2.L (tropomyosin 2 L homeolog): implicated via orthology, IEA based on TPM2 (Hsa)
- tpm2.S (tropomyosin 2 S homeolog): implicated via orthology, IEA based on TPM2 (Hsa)

Further genes annotated to more specific terms (19):
- klhl41.L (kelch like family member 41 L homeolog)
- myo18b.L (myosin 18b L homeolog)
- klhl40.L (kelch like family member 40 L homeolog)
- tnnt1.L (troponin T1, slow skeletal type L homeolog)
- acta1.S (actin, alpha 1, skeletal muscle S homeolog)
- neb.S (nebulin S homeolog)
- tnnt1.S (troponin T1, slow skeletal type S homeolog)
- cfl2.S (cofilin 2 (non-muscle) S homeolog)
- klhl40.S (kelch like family member 40 S homeolog)
- kbtbd13.S (kelch repeat and BTB (POZ) domain containing 13 S homeolog)
- kbtbd13.L (kelch repeat and BTB (POZ) domain containing 13 L homeolog)
- lmod3.S (leiomodin 3 S homeolog)
- cfl2.L (cofilin 2 (non-muscle) L homeolog)
- klhl41.S (kelch like family member 41 S homeolog)
- mypn.S (myopalladin S homeolog)
- lmod3.L (leiomodin 3 L homeolog)
- acta1.L (actin, alpha 1, skeletal muscle L homeolog)
- mypn.L (myopalladin L homeolog)
- neb.L (nebulin L homeolog)
